# regulation of MHC class I biosynthetic process (GO:0045343)

Organism: Homo sapiens
Source: miEAA, GO Annotations indirect mature

microRNAs (13):
- hsa-miR-8063
- hsa-let-7b-5p
- hsa-miR-6080
- hsa-miR-607
- hsa-miR-26a-5p
- hsa-miR-4698
- hsa-miR-548c-3p
- hsa-miR-145-5p
- hsa-miR-34a-5p
- hsa-miR-4282
- hsa-miR-513c-3p
- hsa-miR-513a-3p
- hsa-miR-3606-3p
